# oxidoreductase activity, acting on CH or CH2 groups, oxygen as acceptor

Organism: Homo sapiens
Source: Gene Ontology annotations
Aspect: molecular function
Evidence codes: EXP inferred from experiment; IDA direct assay; IEA electronic annotation; ISS sequence or structural similarity

Catalysis of an oxidation-reduction (redox) reaction in which a CH2 group acts as a hydrogen or electron donor and reduces an oxygen molecule.

Genes annotated directly (1):
- AOX1 (aldehyde oxidase 1): enables, IDA (has input phthalazine) PMID:14709625; IDA (has input phthalazine; has input phenanthridine) PMID:22279051; IDA PMID:22996261; IDA (has input phthalazine) PMID:23857892; 7 more

Further genes annotated to more specific terms (1):
XDH

Identifier: GO:0016727
Parent terms: is a oxidoreductase activity, acting on CH or CH2 groups
Child terms with annotated genes: xanthine oxidase activity (1); hypoxanthine oxidase activity (1)
